microRNA set: vasoconstriction (GO:0042310)
Species: Mus musculus
Database: miEAA, GO Annotations indirect mature

microRNAs (27):
mmu-miR-669e-5p mmu-miR-150-5p mmu-miR-16-5p mmu-miR-181a-5p mmu-miR-19b-3p mmu-miR-203-3p mmu-miR-17-5p mmu-miR-431-5p mmu-miR-677-5p mmu-miR-362-5p mmu-miR-5098 mmu-miR-1933-3p mmu-miR-410-3p mmu-miR-301b-3p mmu-miR-15a-5p mmu-miR-344e-3p mmu-miR-31-5p mmu-miR-344d-3p mmu-miR-297a-5p mmu-miR-3074-2-3p mmu-miR-324-3p mmu-miR-466p-3p mmu-miR-105 mmu-miR-466b-3p mmu-miR-466c-3p
mmu-miR-706 mmu-miR-340-5p
